# excitatory postsynaptic potential

Organism: Gallus gallus
Source: Gene Ontology annotations
Aspect: biological process
Evidence codes: IBA biological aspect of ancestor; IEA electronic annotation

A process that leads to a temporary increase in postsynaptic potential due to the flow of positively charged ions into the postsynaptic cell. The flow of ions that causes an EPSP is an excitatory postsynaptic current (EPSC) and makes it easier for the neuron to fire an action potential.

Genes annotated directly (2):
- GRIN2C (glutamate ionotropic receptor NMDA type subunit 2C): involved in, IBA
- GRIN2B (glutamate ionotropic receptor NMDA type subunit 2B): involved in, IBA

Genes annotated directly: involved in, IEA (28):
P2RX3, P2RX5, P2RX4, CHRNB1, CHRNG, P2RX7, CHRNA7, CHRNB4, GLRA2, CHRNB2, P2RX2, GLRA1, P2RX6, CHRNA8, CHRNA9, CHRNA4, CHRNA5, CHRNA1, CHRND, GLRA3, CHRNA10, CHRNA3, LRRK2, CHRNA6, CHRNA2,
CHRNB3, P2RX1, GLRB

Complexes and other annotated entities (8):
- Muscle-type nicotinic acetylcholine receptor complex, alpha1-beta1-delta-gamma: involved in, IEA
- Neuronal nicotinic acetylcholine receptor complex, 2xalpha4-3xbeta2: involved in, IEA
- Neuronal nicotinic acetylcholine receptor complex, 3xalpha4-2xbeta2: involved in, IEA
- Neuronal nicotinic acetylcholine receptor complex, alpha3-alpha6-beta2-beta3: involved in, IEA
- Neuronal nicotinic acetylcholine receptor complex, alpha3-alpha6-beta4: involved in, IEA
- Neuronal nicotinic acetylcholine receptor complex, alpha7: involved in, IEA
- Neuronal nicotinic acetylcholine receptor complex, alpha9: involved in, IEA
- Neuronal nicotinic acetylcholine receptor complex, alpha9-alpha10: involved in, IEA

Further genes annotated to more specific terms (1):
BEGAIN

Identifier: GO:0060079
Synonyms: regulation of excitatory post-synaptic membrane potential
Parent terms: is a regulation of postsynaptic membrane potential; part of chemical synaptic transmission, postsynaptic
Child terms with annotated genes: evoked excitatory postsynaptic potential (1)
